Organism: Homo sapiens
Source: KEA3, ARCHS4.coexp library
Content: genes co-expressed with the kinase across public RNA-seq samples

Co-expressed genes (300):
MRC1, MYCBP2, CR1, LIPE, NLK, RAB3C, FRMPD4, GUCY1B1, ALOX5, MTURN, SKAP2, CLASP2, LILRA1, CAVIN2, FCN1, PRKAR2B, LGALS9, TACC1, KCNAB2, SIK3, IFI30, CYB5R4, ADIPOQ, DPYD, GGTA1P,
ACACB, NAIP, RNF130, PLEKHO1, PIK3AP1, LILRB1, LIMS1, SH3BP2, KCTD12, ZBTB37, PTAFR, NMNAT2, UNC80, ITGAM, SYNE3, ARRB1, TLR2, CBL, SH3BGRL2, ATP6V1B2, PLXNC1, SMARCA2, CCDC88A, ATM, TLR4,
ADAM22, NCOA1, UTRN, IDS, GRAP2, NCKAP1L, MBNL1, BANK1, SIGLEC14, AKT3, AQP7, LAPTM5, KIDINS220, NIN, MPEG1, SYK, SPG11, SLC12A6, MAP3K2, ZBTB34, ADCY7, LYZ, FGL2, CDK6, EML5,
ASAH1, FERMT3, RIMS3, IGSF6, GFRA2, KCNB1, MYO9B, NBEA, RASGRF1, ARAP1, IL17RA, MAFB, HLA-DPB1, KIAA0930, GP1BA, SIRPA, LEP, SSH2, MARF1, FGR, HLA-DRA, KLHL6, PPP3R1, APOL6, GAS7,
MCTP1, FCGR2C, PTK2B, OGFRL1, RAPGEF1, GPAM, BLTP1, FCGR2B, TET2, ST8SIA3, NRROS, TUBB1, ACSL1, VPS13C, NSG2, PTPRJ, SEPTIN6, PIK3CG, GAB2, ZEB2, DMXL2, PPM1A, UNC13A, ANO6, CPNE5,
LILRB2, F13A1, PCLO, MEF2C, PRKCB, PPM1L, DOCK11, TMOD2, MYT1L, PLA2G7, PHOX2A, INPP4A, BTNL9, DOCK10, NLRC4, DOCK2, ITGAX, WDFY3, HCK, MAP3K1, KMT2C, IRAK3, HERC1, GNAQ, NPL,
FCRL5, SCN2A, PDE3B, PLCB2, KDM7A, KLF13, YPEL2, WDFY4, TMEM170B, WIPF1, MARCHF1, FPR3, RGS18, NHSL2, PLIN1, MEGF9, SLC6A2, NCOA4, BTK, EMILIN2, SORL1, KCNIP2, TLR8, LGALS12, HLA-DQB1,
PARVG, ARHGAP30, GM2A, DMXL1, HAND2, DICER1, CYBB, IL10RA, SMG1, HK3, TLX2, LNPEP, PTPN18, MAP3K5, CXCR2P1, KIF2A, PRKCD, BEND2, ACAP2, ADGRE2, CD226, DAPP1, AOC3, CD36, SLC15A3,
DOCK8, CNTN1, GNA13, HLA-DMB, LPL, CD300E, TTC7B, ARHGAP26, AFF2, TMED8, RASSF2, REL, EPS15, CLEC7A, ATP8A1, PTPN6, CD84, MYCN, PLEKHA2, EPB41L3, GRIN2A, TFEC, ACRBP, CHST11, GPD1,
MARCHF2, STX7, TEP1, ARHGEF9, PHOX2B, CHRNB2, CD86, CSF1R, HLA-DQA1, HLA-DPA1, TRARG1, PTCRA, CTSS, MAX, ADA2, SPN, ITGB2, JAK2, PTPRE, SNX29, LCP1, CIDEC, MYO5A, HACD4, LRRK2,
SYT16, HLA-DRB1, SLC4A10, MMD, EP300, MYO1G, SNN, FGD2, TAOK1, PTGS1, TBXAS1, FCER1G, MTMR10, LYN, MAN2B1, PCMTD1, CHRDL1, PI4KA, NCF2, TREML1, RUFY1, BMP2K, CLEC12A, CIITA, MS4A7,
TSPAN33, PLXDC2, DDX17, MADD, AKAP11, SLC7A14, GRIN2B, MS4A6A, AIF1, ARID1B, CD68, CFLAR, SUSD1, LYST, PRRT4, HECTD4, FOXN3, CD180, CCR1, ANK2, ARHGEF6, CD1D, IQSEC1, KIAA0513, SORBS1

Kinase: GRK3 (G protein-coupled receptor kinase 3)
